Organism: Mus musculus
Source: miEAA, GO Annotations indirect mature

microRNAs (16):
mmu-let-7b-5p, mmu-miR-10a-5p, mmu-miR-10b-5p, mmu-miR-149-5p, mmu-miR-181a-5p, mmu-miR-1953, mmu-miR-298-5p, mmu-miR-3057-3p, mmu-miR-3082-5p, mmu-miR-3090-3p, mmu-miR-3100-5p, mmu-miR-340-5p, mmu-miR-384-3p, mmu-miR-425-5p, mmu-miR-450b-3p, mmu-miR-5113

microRNA set: helper T cell diapedesis (GO:0035685)
